Organism: Homo sapiens
Source: Enrichr library ARCHS4 TFs Coexp
Set type: genes whose expression correlates most with the named gene across public RNA-seq samples
Resource: http://amp.pharm.mssm.edu/archs4

Genes (299):
ABCA2, ABR, ACAP3, ACO2, ACTA1, ADCYAP1R1, ADD1, ADGRA2, ADGRB2, ADGRL1, ADORA1, AGPAT3, AIDA, ANGPTL2, APP, ARHGAP35, ARHGEF17, ARHGEF25, ART1, ASB10, ASPNAT, ATN1, ATP1A2, ATP1A3, ATP1B2,
ATP2A2, ATP2B2, ATP9A, B3GAT1, BCAN, BCL2L2, BIN1, BRSK1, BTBD2, C10orf71, CACNB1, CADM3, CADM4, CALCOCO1, CALM3, CAMK2B, CAMKK2, CAMTA2, CAPN3, CARNS1, CASKIN1, CD81, CDC42BPB, CENPB, CERCAM,
CERS1, CIC, CLIP2, CLIP3, CLSTN1, CNTNAP1, COL16A1, COL6A1, CORO2B, CORO6, COX6A2, CPLX1, CPLX2, CRTC1, CRYAB, CSPG5, CSRP1, CTIF, CTSF, CUEDC1, DAAM2, DAB2IP, DCAF6, DCTN1, DDN,
DHRS7C, DKK3, DLG4, DMPK, DNAJB2, DNM1, DVL1, DYNLL2, EEF1A2, EVI5L, FAIM2, FAM131B, FAM168A, FAM219A, FBLN2, FGFRL1, FHL1, FHL3, FITM1, FOLH1, FXYD1, FYCO1, GABBR1, GABRD, GAS7,
GDI1, GFAP, GIT1, GNAO1, GPC1, GPRC5B, GRIN1, GRIN2C, GRINA, HCN2, HECTD4, HHATL, HIPK2, HSPB6, HSPB8, HTRA1, IL17D, IPO13, IQSEC2, IQSEC3, JPH2, KCNJ10, KCNJ12, KCNJ9, KCNQ2,
KCNT1, KIF1A, KIF1B, KIF1C, KIFC2, KLC2, KLF9, KLHL38, LAMB2, LGI3, LRIG1, LRP1, LRRC14B, LRRC20, LTBP3, LYNX1, MAP1A, MAP4, MAP7D1, MAPK8IP1, MAPK8IP3, MAPRE3, MAPT, MAST2, MCF2L,
MEF2D, MEGF8, MFN2, MICAL3, MINK1, MPRIP, MTCL2, MTSS2, MTURN, MXRA8, MYADML2, MYBPC2, MYLK2, MYO18A, NACC2, NCDN, NCOR2, NCS1, NDRG2, NDST1, NFASC, NFE2L1, NPTXR, NRXN2, NUMA1,
NXPH3, OGDH, OLFM2, OLIG1, OLIG2, PACS2, PACSIN1, PACSIN3, PAQR6, PCDHGC3, PCDHGC5, PDGFRB, PDZD4, PEBP4, PERM1, PHLDB1, PHYHIP, PINK1, PIP4K2B, PIP5K1C, PKD1, PLEKHB1, PLEKHM2, PLPP7, PLXNB3,
PPFIA4, PPP2R2C, PPP3CB, PPP3R1, PRKACA, PRRC2A, PRRC2B, PRUNE2, PTGDS, PTPN23, PTPRS, RAB11FIP3, RAB5B, RBFOX1, RERE, RNF187, RPS6KA2, RUSC2, RYR1, S100A1, SAMD4A, SCAF1, SCARA3, SCD5, SCN1B,
SDC3, SELENON, SEMA6C, SEPTIN5, SEPTIN8, SETD7, SGCA, SHISA4, SKI, SLC17A7, SLC22A17, SLC25A23, SLC41A1, SLC6A17, SLC6A7, SLC8A2, SLN, SMARCD3, SNCB, SNED1, SNPH, SNTA1, SORBS1, SORBS3, SOX8,
SPARCL1, SPEG, SPOCK1, SPTAN1, SPTBN2, SPTBN4, SSC5D, STAC3, SYN1, SYNGR1, SYNM, SYNPO, SYPL2, TAOK2, TBC1D9B, TCAP, TCEA3, TEF, THRA, TIMP2, TLE5, TMOD4, TNK2, TNNC2, TNNI2,
TNPO2, TNR, TNS1, TNS2, TOM1L2, TP53INP2, TPM2, TPPP, TSPAN9, TTBK1, TUBB4A, USP54, VAMP2, WBP2, WNK1, WNK2, YWHAG, ZBTB4, ZBTB47, ZC3H7B, ZCCHC24, ZER1, ZHX3, ZNF358

Gene set: NFIX human tf ARCHS4 coexpression
